positive regulation of nurse cell apoptotic process
Drosophila melanogaster, Gene Ontology annotations

Any process that activates or increases the frequency, rate or extent of nurse cell apoptotic process.

Identifier: GO:0045850
Synonyms: up regulation of nurse cell apoptosis; up-regulation of nurse cell apoptosis; upregulation of nurse cell apoptosis
Parent terms: is a regulation of nurse cell apoptotic process; is a positive regulation of apoptotic process involved in development; is a positive regulation of reproductive process
Regulates: positively regulates nurse cell apoptotic process
Aspect: biological process
Evidence codes: IMP mutant phenotype

Genes annotated directly (5):
- Dp (DP transcription factor): involved in, IMP PMID:12464435
- Atg1 (Autophagy-related 1): involved in, IMP PMID:20713604
- Pi3K59F (Phosphatidylinositol 3-kinase 59F): involved in, IMP PMID:20713604
- E2f1 (E2F transcription factor 1): involved in, IMP PMID:12464435
- Atg13 (Autophagy-related 13): involved in, IMP PMID:20713604
